Organism: Mus musculus (genes given as human orthologs)
Source: Harmonizome dataset MPO Gene-Phenotype Associations
Set type: phenotype
Association: gene-phenotype associations from phenotyping studies of knockout mice
Measurement: association by various assays depending on phenotype

Genes (79):
AGR2, APC, ATG16L1, B3GNT6, B4GALT1, BCL2, CA9, CBFA2T2, CFTR, CLDN15, CTSD, E2F4, ENPP7, EPCAM, EPHB2, ESR2, FEN1, FGF10, FGF9, FOLR1, FOXL1, FOXP3, FPR2, GFUS, GIMAP1-GIMAP5,
GNAI2, GPX1, GUCA2A, HDAC2, HPRT1, HTR2A, IGF2BP1, IL10, IL10RB, IL17RE, IL2, IL22, IL25, IL4R, KLF5, KRAS, LTBP4, MCM2, MUC2, MYC, NKX2-3, NLRP6, NR5A2, NRIP1, NUAK2,
PGLYRP1, PGLYRP2, PGLYRP3, PGLYRP4, PIK3CD, POLG, PPARGC1A, PRKDC, PTGS1, PYCARD, RC3H1, RUNX3, SAV1, SEC23B, SGO1, SLC19A1, SLC26A3, SLC9A8, SPDEF, STX2, TCF7L2, TERT, TFF2, TLR2, TMPO,
TP53INP1, VDR, WAS, YIPF6

Gene set: abnormal crypts of lieberkuhn morphology
any structural anomaly of the tubular intestinal glands found in the mucosal membranes (Mammalian Phenotype Ontology, MP_0000490)
Link: http://www.informatics.jax.org/searches/Phat.cgi?id=MP:0000490
